Gene set: nuclear division variant
Species: Caenorhabditis elegans
Database: WormEnrichr library Phenotype AutoRIF Predicted zscore
Set type: genes predicted for the term from their co-expression with genes already linked to it

Genes (200):
Y14H12B.2 ani-1 npp-10 har-2 klp-19 egg-2 C06A1.4 egg-5 cpg-2 dna-2 K12D12.5 mip-2 drsh-1 sqv-5 dut-1 oops-1 let-99 rcor-1 cdc-25.1 pid-5 ife-3 rad-51 gld-3 mex-1 pash-1
rnp-8 cpb-3 cgh-1 R144.10 pold-1 R04D3.3 memi-3 puf-5 mre-11 herd-1 pole-1 orc-4 klp-18 plk-1 htp-1 W03C9.2 egg-4 R09A8.2 spd-5 polh-1 msh-2 par-3 T05F1.2 C14B1.7 puf-3
rpb-3 meg-4 F52B5.2 wee-1.3 hat-1 citk-2 ima-1 hop-1 D1044.6 gsox-1 K11H3.4 wdr-5.3 cey-2 C27D9.1 ubxn-6 asfl-1 F56C9.6 cyk-4 mcm-2 cey-3 lotr-1 egg-3 hcp-1 cpar-1 mbtr-1
Y53F4B.9 rga-3 C49F5.6 F31F6.3 F54E12.2 ced-3 memi-1 orc-5 nemp-1 ekl-7 orc-1 asb-1 duo-1 klp-15 cdt-2 plk-3 ergo-1 him-17 lex-1 gla-3 Y43E12A.3 marc-3 cpg-1 inx-22 snpc-1.2
perm-1 mcm-10 hrde-1 mut-7 xnd-1 hsr-9 klp-16 nasp-2 egg-1 spd-1 F33E11.3 mip-1 dnsn-1 K02F6.7 rme-2 T07C4.3 puf-10 kca-1 hpo-40 egg-6 glh-3 elli-1 cbd-1 F43D2.2 deps-1
nefr-1 C08F8.3 cyp-31A5 zwl-1 prg-1 wago-1 dsh-2 ima-2 gpd-4 T10C6.7 gyg-2 F41G3.6 mrp-4 gln-5 hmg-12 W06B4.1 Y53C12A.11 ect-2 ari-1.4 T24D1.2 mcm-4 klc-1 T22D1.5 adal-1 hcf-1
wago-4 plk-2 exo-3 gpd-1 ntl-2.2 sun-1 cye-1 maph-1.2 cyp-31A3 Y57A10A.31 pid-3 chs-1 glp-1 T01C3.3 cin-4 ZK637.6 Y65A5A.2 dsb-2 memi-2 dgtr-1 B0432.8 hcp-4 aptf-3 T19H12.2 T19B4.5
C13G5.2 msh-6 gfat-2 mcm-3 zyg-12 imb-2 hpr-17 icp-1 ifet-1 T24D1.3 tim-1 F14D7.2 C50B6.3 isw-1 cyp-31A2 scc-1 ztf-20 puf-11 egc-2 such-1 nos-1 gld-1 rif-1.1 acs-13 H04D03.2
